# NR6A1

Organism: Homo sapiens
Source: Harmonizome dataset JASPAR Predicted Human Transcription Factor Targets 2025
Set type: transcription factor
Association: target gene-transcription factor associations predicted using known transcription factor binding site motifs
Measurement: association by computational motif search

nuclear receptor subfamily 6, group A, member 1. This gene encodes an orphan nuclear receptor which is a member of the nuclear hormone receptor family. Its expression pattern suggests that it may be involved in neurogenesis and germ cell development. The protein can homodimerize and bind DNA, but in vivo targets have not been identified. Alternate splicing results in multiple transcript variants.[provided by RefSeq, Jun 2013] (NCBI Entrez Gene Database, 2649)

Genes (2500):
H3C7, POTEB3, GRK2, DEUP1, H4C15, ODF1, SLC38A1, ACOD1, GKN1, DSPP, ADNP2, MTMR9, TMEM177, LNX1, PTBP1, LINC02762, EVA1A, TSR2, AGXT, GDNF, CYP3A7-CYP3A51P, LRRC25, LEMD3, MMP12, ARL17B,
RGPD3, TSPAN32, PNKD, BAG3, RAP1A, CHRNG, THSD1, TAS2R3, MED12L, CEACAM21, ADO, MRPL37, PRKCA, GPR15LG, S1PR4, SNRPB2, NPIPA5, AGMO, SGPP2, DZIP3, ST3GAL5, AKR1B15, ACKR4, TFRC, TANK,
WDR26, OR52P1, NDUFA2, KRTAP5-11, TBC1D3G, DUT-AS1, MATN4, GCSAML, NLRP4, KIF23, CST2, CAPN11, ZNF98, UNC45B, ASCL5, ALG10B, KCNH8, CST4, WDR83OS, KRTAP4-1, PROC, SLC38A3, POLRMT, NAT8, RPIA,
EIF2AK3, LETMD1, ZNF627, GLT6D1, SERPINA4, SERPINA5, SLC28A1, KCNMB3, KRTAP12-2, ADIPOQ, MAP1LC3A, HPGDS, IFT172, BDH1, HIGD1C, CCZ1B, APEH, OR8D2, LYPD6, POLR2C, JAKMIP2, ATP5MC3, PPM1N, SMAD3, TPH1,
TBC1D3I, CACNA1G, SLC9C1, PDCD1, SPATA7, BTAF1, OR8B4, ATP5F1B, ISL2, OR2T34, NPY4R2, CYP27B1, DEFA5, POTEC, TRUB1, RUNDC3A, POLR2J3, RHOG, PINX1, SWI5, NBPF12, ARHGAP45, RGL4, OR4D10, IQCK,
CYP3A4, CIP2A, CFAP74, IL17F, DAPK2, RANBP17, TMPRSS5, POLR1B, SPNS1, TFEB, ASS1, USP43, REXO5, OR4K15, SPRR5, FAM240B, ENTPD5, BBOF1, MROH7, RANBP6, OR4K2, TEPSIN, NDUFAF8, OR5M11, OBP2A,
CD2AP, ABCC10, GPHN, OPN1MW3, NAAA, ALG5, PLD6, SSX5, IFNA17, LRRC2, GPSM2, CCR5, COPS3, RAB43, MRGPRD, OPTC, CLDN5, HMBS, MS4A18, OR8J2, OR10K2, SELENOP, PRR20E, FMO4, ZNF333,
COLEC12, UGT2B17, MOGAT2, WWP1, TMED5, PHLPP1, RNF2, CREG2, NUP54, MYL12B, RBL1, IFNA13, TSPAN6, DDX60L, RIDA, MAF1, PYDC1, TAS2R40, MED27, TMEM33, NCF1, RASSF10, GRAP2, APLP2, PREB,
CDH20, KRT84, KCNK18, ALDH3A2, ITGAL, C1QTNF9B, MAGEB1, GNRHR, PSG8, WFDC12, PLXNB3, NFYC, NPIPB7, FCRL6, DIRAS1, ABCB9, TMEM170A, UQCRB, TSNAX-DT, SERPINE2, ACSL3, ALPP, PSAPL1, MRO, KRT28,
GUCA1ANB-GUCA1A, HOXC10, NANOS2, OSBPL9, ALOX15B, CYCS, SLC40A1, IL9, WFDC10A, ELOF1, LASP1, PNOC, NUGGC, ARR3, FARSA, BCL11A, CATSPER2, TMPRSS2, ZNF177, GJB4, SOS1, FRG2B, FRG2, FAM229B, CARD18,
SPPL2A, ODAM, TINAG, TTR, RASD2, TLR2, CD1E, EEF1D, UBA7, GATA6, BET1, KLHL10, DGAT2, ITGB5, PAICS, MPL, BAG1, CYP2B6, PFKFB2, SNRPN, SSTR4, GUCY2C, CAAP1, TMSB10, PDE4C,
ERICH4, LILRA2, IFNA2, ST8SIA4, SLC26A3, CHMP5, ARHGAP6, LINC02268, HDGFL1, SPANXN4, APOA1, YY1, TNK2, CSF3, OR6V1, HSD3B2, IFNA14, BAAT, NUDT19, PRR32, ZNF37A, CAPZA2, PADI6, DPEP2, ZNF747,
LGALS13, DLL3, RHOQ, RGPD2, EBAG9, CD5L, DMAP1, RNF123, PLA2G2D, SLC7A9, CENPH, SOFU1, NPIPB6, EBF3, CAPN8, FHL5, SLC17A4, FBF1, CRHBP, MAS1L, ZNF474, ZNF475, MMAA, MAB21L3, CAPN7,
ID1, RSAD2, CDY1, CDY2A, PRRG4, KLHL18, TECRL, OLFM4, KIAA1755, PIWIL1, MYD88, UQCRH, CLSTN2, IFNA5, CENPF, LDHD, MAT2B, ARHGEF7, MFAP3L, HID1, PI4K2A, CYLC1, AIFM2, HSD3B1, WDR48,
OR52E6, MAGEB5, KLHDC2, LLPH, KIF3A, ASPRV1, CCL14, LIME1, OR56A5, ZNF646, ZNF668, SRCAP, PALLD, MAGOHB, DAD1, DLC1, MANSC1, FAM110A, USP37, CNOT9, MINAR1, CDKL3, BSX, PM20D1, LANCL1,
CCDC172, AREG, CSRP1, SMIM12, PSMC4, ATP6V0E1, RWDD1, DEFA6, HSH2D, CCNT2, SIGLEC1, PSME1, TOE1, RNF141, MUC17, HMBOX1, INTS9, CDKL2, ZNF85, IKZF3, LRRC66, SDF4, MPC1L, DEDD2, MFAP5,
OR11H6, RBM23, RETREG2, APOL2, PKN2, SULT1C3, GRAMD2B, IFI6, NAF1, CALR, SCARA5, CLINT1, CUBN, MVB12A, BST2, DNAJB12, NR1H3, DBX1, ADGRE3, DCAF17, BLTP3B, TVP23A, KRT85, PTPRC, AMIGO3,
HS6ST2, PLEKHA8, DUSP12, PCGF5, SLC2A12, UGT1A10, CD84, CTLA4, PLOD3, KRTAP9-4, H2BC4, KRT13, BDKRB1, MRGPRG, WASHC2A, WASHC2C, CEACAM16, FKBP14, COPZ1, MOB1A, IFNA6, TRIM6-TRIM34, DNAJC25, DNAJC25-GNG10, KRTAP9-8,
PLXND1, SEMA4G, SMR3B, CLCA1, CST1, CCL5, SHOC2, IFNA4, LLGL1, TET2, COL8A1, MAP4K2, WNK1, PPP1R12C, OXLD1, CCDC137, GOLGA2, PLAC8, AQP12B, OAS2, PADI4, CD163L1, ERAP2, KLK13, MYZAP,
PACRGL, BCL2A1, RAB12, BCL11B, REG3G, PRAC1, PLD4, PRSS56, DDIAS, OLFML2A, DEFB110, CASQ2, HPS3, ITGAX, SMIM36, KRABD5, DEF6, MREG, CNOT6, CLDN1, CXCL10, RASAL2, GML, UBAP2L, CLEC4F,
OR6K2, LIPF, NPEPL1, IRAG1, TCF23, RNF215, FXYD1, MSH6, DENND2C, PMP22, MAOB, FUNDC1, MMP8, GATA1, MPV17, HTN1, PXYLP1, SMARCD3, AKR1C2, MTRF1, TFF2, ZNF575, UMOD, BASP1, RAPSN,
WFDC13, MAP10, MED26, CCDC158, HPD, DNAJC19, ARRDC3, FMNL1, SNAP25, TOMM40, RAB26, KLC3, HACD1, PYGO2, PIGM, TMEM123, HSBP1, CD46, STON1, CNOT2, OR52K1, LBX2, SYT12, SLC4A4, ANKS4B,
ECT2, PCYT2, SMIM15, ZNF567, PGAM4, ABHD14A, CCDC180, NHLRC1, L1TD1, ZC3H12B, ZC4H2, NAIP, PHETA2, SPATC1, ZEB1, ACSS2, GSTA3, PSG11, KIAA1210, RNF149, TAX1BP1, OR2T27, ANAPC11, AMER3, PPAN-P2RY11,
OR56A1, SPHK1, NLRP1, TAFA4, ZNF280D, SOWAHD, KCNAB3, TMEM50B, CHAC2, BRD8, CPNE2, STPG3, ARHGEF15, DBR1, KIF20A, TEC, RNASE7, VPS33B, SULT1C4, ABCA13, BSG, CYP21A2, DNAJC2, RASL11A, BTNL3,
ERP29, APLN, SHLD2, NCLN, RSAD1, SNAP29, RBM33-DT, ADGRL4, BPIFA3, OR2A4, CEACAM20, QNG1, TARS1, IER3, POLR2K, NIPAL1, ASAP3, FOXN4, TFIP11, CDC14C, IZUMO2, GEMIN7, OCEL1, PBOV1, KIF2B,
CRTAC1, HOXD4, SPANXA2, RGSL1, TSKU, CTSH, OR5T1, DOK7, IL33, AGPAT3, LCA5, THEM5, ROPN1B, PINK1, ADIPOR2, NLRC4, CENPW, ACADM, CD300LF, KRT77, SPDYE8, IL1B, ALPG, IL13RA1, TWNK,
OR4Q3, TUBB8, SMC4, KIF9, TVP23B, UCMA, IGDCC4, NCALD, CD300C, PSEN2, SHLD1, SSC4D, CAMLG, ATP6V0A4, IQGAP1, MAPK9, RIPPLY1, STEAP2, RPP25L, STEAP3, TAS2R30, H2AP, SIRPG, DEFB129, EMP3,
IRGM, FAM135A, ANKRD45, MMP19, MSS51, LOXL2, TMEM41A, FBXL15, MIXL1, LRRC15, GNPDA1, SEMG1, DEPP1, ADAMDEC1, SHD, COQ8A, PANK2, ZNF169, KRTAP15-1, SLC45A4, IFNA8, FOXQ1, ZMYND12, PPCS, UPK1A,
TMEM151A, CD320, PDCD6IP, CD9, ANO2, ACOT8, KRTAP12-1, FAM234A, MTCH2, ARPC1A, VSIG1, GNAI2, GALP, EVI2B, TBC1D3, TBC1D3B, TBC1D3L, NRSN2, CYP2C19, CRTC1, GOLGA6L24, GOLGA6L26, RPS28, NDUFA7, ACOT1,
TARBP2, CYP3A5, TNPO2, NLRP5, ENTPD7, RPL38, TAF13, TARP, CFAP54, GRAMD1A, MRLN, APLNR, OR10G6, CCL8, GALNT14, UBE2G2, POU5F1, PTPRZ1, CCDC148, SACK1A, CMC4, GNGT2, RNASE9, SLC38A10, LCE6A,
IQCF6, WFDC8, RASSF4, CALHM2, CSRP2, OR2A14, MINDY4, TECTB, EVC, SELENBP1, ATMIN, LRRC37A2, OR8G1, PLPPR2, LGALS9C, TRIM38, IL9R, KIAA1586, CAPN2, YPEL5, SV2B, FAM184A, TAGAP, PPIL4, LURAP1,
FZD9, EPX, ADGRD1, OSBP2, ENAM, BPIFC, NHSL3, BRINP1, TMEM69, LAIR1, RBBP8, KLHDC8B, RGS7BP, LYZ, OR51F1, SRPK2, LMAN1, KCTD4, ZNF729, NLRP10, FOXM1, TULP3, KCNG1, TRMT11, CFAP68,
H2AL3, COASY, RFC5, SMIM33, ZNF324, GABARAPL2, TSC1, PKMYT1, GSTT2B, NTMT2, TXNDC9, AMTN, CA1, TRIM40, SRARP, ATF3, NOPCHAP1, DNAJC5, PCDH18, TCIRG1, CHMP2A, HTR7, SRGN, GBA1, HMGA2,
KDM4F, GAS2L1, ATP10B, OR6S1, SUMF2, MORC1, OR6M1, H2AC12, COX11, STXBP4, AASDH, MANSC4, MLPH, SLAMF7, KRT25, BCS1L, NXPE4, LIPM, PNMA8A, ZNF892, EIF5AL1, SFI1, RP1L1, TCF7L2, RB1CC1,
PDPN, CIITA, TRAPPC12, HSPB8, SDE2, TSLIG1, BSDC1, SPINT4, IL17C, FMOD, ZNF90, HSPA1L, DUXA, VIRMA, CDCA4, LGALS12, GMPPA, TCN1, MPHOSPH8, OSBPL3, FKBPL, TC2N, NRP2, PTPN23, NEIL3,
CACNA1H, FGD4, CATSPER1, BAZ1B, SLC19A3, ZBED5, PRKAB2, CELF2, CAV3, CCDC174, IFI44, BBIP1, METTL9, TATDN1, MRPL34, ALG8, TP53INP1, FANCE, TBC1D21, UGT1A9, ESCO2, DEFA1B, DEFA3, DEFA1, ERMN,
FBXO39, LHFPL7, CCDC25, HLA-DQA1, PKDREJ, PRR16, H2BC1, H2AC1, RNASE12, MYH3, KLK9, CRNN, GFPT1, NDN, NANOS3, TYR, LY6G5B, PCSK4, REG1A, PKP4, ORMDL3, NIPSNAP3A, RPS11, OR1K1, OR10Q1,
SFXN1, CYP4F22, SLC5A1, OR2V2, HOXA2, MRPS30, PCNX4, KRT4, GPR19, LRRC74A, RPSA2, GLYCTK, NUF2, MPG, NFKB2, COX7A2, ZMYND11, HIGD2A, NOP16, FGF13, MED11, RAB15, NISCH, CPSF1, HAO2,
SLC24A5, OR4E1, BHLHE41, NPC1L1, ZBED1, DHRSX, RBM48, TGIF2LY, TGIF2LX, RALGPS2, EIF3D, NPAS4, TEX13B, AJM1, MINDY2, CHCHD5, ARF6, EBLN1, CYP4F11, POLR1A, GOLGA8K, SLC9A7, SEC11A, GOLGA8R, GOLGA8O,
MSRB1, GREB1L, RTL9, POLR2G, TLR1, TLR6, SLC30A3, ITGA1, PELO, P2RY2, DCAF6, PYCR2, SMPD4, UGT2B15, RPUSD4, SIRAL1, CDC20B, MDH1B, FASTKD2, OR10AD1, DAAM2, OR2S2, ERAS, SLC9C2, MLH1,
EPM2AIP1, THAP3, PLA2G4B, C1QTNF6, AAMP, GDF10, CCDC62, CTNNA3, ATP6V1B1, BLVRA, SLC43A3, ZNF43, SLC27A4, ZNF17, CMA1, AP2A2, RASSF3, CTXN2, TREH, PTPN4, AURKAIP1, ZNRD2, RGS22, MB, CCDC17,
GPR135, PLEKHG6, DSN1, TMBIM4, APOC1, MRTFA, ACP2, FAM240A, BPNT1, GPNMB, DPM3, PDE4DIP, OR51M1, NMUR1, SIPA1L1, TRRAP, RERGL, KIFBP, DRD3, GEMIN8, FAHD2A, PNPLA6, GCHFR, UNC45A, ITGB8,
RAB3D, OR1B1, HNRNPH2, NUDCD3, COX18, BRSK1, HAO1, DHDDS, TMEM191B, GMPPB, RSL24D1, ANTXR1, ICE2, SYCP2, NOP14, ITGA10, PRSS8, TMEM81, NT5C1B-RDH14, TBC1D3K, P2RY8, PRKACG, NCK1, LECT2, LIPN,
ELMOD3, CXXC1, ABI3, CHRNB2, CRX, GOLGA6L10, CTSV, TMCC1, KRTAP9-2, TMEM233, ALG1, NFE2, EEF1AKMT4-ECE2, ASIC2, POLR1D, OR7G3, EEF1B2, NDUFS1, FITM2, LUC7L2, MPZ, NEMF, ANKRD37, STIL, MARCHF7,
STARD5, SUV39H1, NUS1, DEFB4B, ZFP42, FAM3C, LRTM3, CHCHD3, YLPM1, OR2A5, AMY1A, PIGU, BUB1B-PAK6, IL12RB2, IFNA21, RASD1, STK4, FGF1, SLC9A5, EIF3I, CYP1A1, PLN, PCDHAC1, KLKB1, ECSCR,
IFNA10, GLS2, LPGAT1, IL17RE, ZMYND10, NME9, SPTBN2, TOP6BL, ZBTB42, NDUFAB1, STAP1, HYAL2, ERVK3-1, LCE7A, IL25, KIF18A, METTL15, WFDC9, ACTR3B, ZBTB24, RHOD, KRTAP7-1, S100Z, PRPF18, MYSM1,
ATOH7, ERGIC2, TMEM208, GTF2IRD1, TTYH3, CCDC188, MYF5, TSSK1B, WDR89, LRRC59, SCGB1D1, CCDC18, CD3D, PRKD2, INPP5B, ZNF682, ZNF66, NOTCH2NLB, ZFYVE27, KIF2C, ANXA8L1, PDIA6, ARHGEF3, PRB3, TRHR,
STON1-GTF2A1L, CMC2, SETD9, NCOA3, TTPA, SNAPC1, ENPP1, TRAPPC8, MRPL55, NTNG2, SPATA17, SLC39A4, CDH19, PKD2L2, GPR174, IFNA7, HMGCL, ARMCX5-GPRASP2, BPIFB2, NIBAN3, BTN2A2, NME2, BHLHE40, GK, PPP1R3G,
ABTB2, AP3B2, OR10D3, ABLIM1, CLDN16, CFAP141, ZFAT, SMCO2, PFKM, SHB, SLC13A4, EMC4, ZBTB47, KAT7, ITLN2, CIMIP4, HOXA3, FATE1, EIF4E1B, SNCB, TRIM2, MALL, S100A5, CCDC179, SLFN13,
PPP1R26, KRTAP1-3, OXR1, CHD7, RIBC2, SMC1B, VPREB3, IDH3B, FHL2, CCDC141, CSPG4, ACSM2B, KRTAP19-8, C8B, FBXL18, CARD6, ZNF367, KLF13, OGDHL, SLC2A11, LGALS14, KARS1, RUNX1T1, SLC19A1, FLRT1,
DPH1, KNSTRN, KRT3, CIB1, TBX21, NEURL1, VWA8, DGKZ, OR10G2, ATP6V0B, CTRC, MCMBP, CCM2L, CCND3, EBF4, SNRNP35, OR4C6, PQBP1, ATOH8, ZBTB43, PPIP5K2, GIN1, CFAP61, KCNA10, CYP2S1,
CYP11A1, ADGRV1, DNMT3B, INTS4, GPT2, IFNE, ACOX1, TEN1, SYNDIG1L, TMEM171, IL27, NEMP2, LDLR, CIMAP2, CSNK1E, PPP3R1, MBD3L5, ASDURF, TIE1, MYT1L, CYP11B2, BOLA3, OTUD6A, GALC, SART3,
OAZ3, PABIR3, FAM153A, HNRNPCL4, SLC7A6, ZNF677, IL31, GPN1, SEMA4B, XRCC5, DLGAP5, LEUTX, TSBP1, STK16, GLB1L, OTOR, PRDM2, ITFG2, KCTD18, MINPP1, SLC25A13, TMEM59, PABPC1L, DNAJA1, APTX,
EGFL6, MPP3, THG1L, BCL2L10, DOK5, AKAP7, HYLS1, AUH, SOCS5, ETNK1, NUDT22, IRAK4, EMP1, KRT27, P2RX6, GP5, TMEM41B, NOL6, PAPOLA, COPS4, ATXN3, GDF15, NOSTRIN, TCF7, PATE3,
GLIPR1, SLC66A3, ACSM4, GMPR, PNMA5, ZNF174, ZSCAN32, SETD4, BLNK, PROX2, TXNDC11, CNNM4, IFRD2, ZNF287, EPHA3, MMRN2, KCND1, KCNB2, PIERCE1, CDH26, ZNF836, RGL3, STK26, ZDHHC7, WDR53,
CSRP3, SPCS1, TIMM22, ZDHHC22, ZNF30, SLC16A3, TEX54, EXOC6, MATCAP1, TSTD1, BRI3BP, LRRCC1, TMOD3, SLC45A2, TEX44, ASCL4, MRPS6, SLC5A3, TGM6, WDR86, CUX2, NR2E1, TSPAN3, ERICH6, ZKSCAN7,
PDK3, TBL3, POLR2D, RNASEH1, MZB1, SMIM7, SMPDL3A, TMEM134, CTNS, SHPK, SLK, ADAMTSL3, RALGAPB, KIAA0408, ZBTB7B, CGN, HECA, ERI3, CHIT1, TMEM63A, TMEM212, TES, GOLGA6D, GOLGA6B, GDPD4,
NMRK2, PAMR1, DNAJB4, PCDHGA2, HSD17B10, TMEM176A, HTR3D, ERICH5, NPAS1, CPEB4, OR4D6, OR52A5, TERF2IP, AMBP, MRPL58, IGHMBP2, MRPL21, WASHC4, RASL12, ANKAR, SGCE, OR52B6, JPH2, RAB20, CST9,
PPP1R18, ATP6V0E2, TSC2, MLANA, PRSS27, FAM156B, PRTFDC1, ZNF33B, TUBG2, ZAN, NUP50, EXOSC8, TMEM139, PRDM7, MRPL16, KRTAP19-7, NR2C1, STRADA, SMOC2, CMTM7, TIPE2, TBCEL, LINC02854, HAVCR1, PMPCB,
PRKACB, LNC-LBCS, CH25H, FANCD2, JMJD8, ATP2B4, MORF4L1, SDR16C5, OR11H2, SLC25A48, TRIM49D2, COX6B1, ZNF527, SPMIP1, COX7A1, COXFA4, CASD1, DUXB, TACR1, UGT3A2, SPAG7, MTMR6, NCAPD2, ARID4B, NCBP2L,
TMEM26, PDAP1, BUD31, ZNF705A, COL11A1, MRPL41, GSDMC, NLGN4Y, DNPH1, ARX, SLC22A15, CCL1, NBPF8, MMP24OS, NDUFA5, ZNF92, SMIM38, MTCL3, PRSS16, GSPT1, EEF1A2, SCGB1D4, SIGLEC8, MOCOS, ANP32B,
GCC1, SPATA12, DLST, COL1A2, MRPS23, SPRR1A, ZNF239, SPDYE16, DDX43, DEAF1, B4GALNT2, LIF, GSG1L, SLC25A3, NICN1, POM121L2, ZFYVE9, TMEM167B, SLC9A8, MAP3K4, POLR2E, HSFX4, LILRB5, DNAJC9, RNF167,
ENO4, MMP25, KRTCAP2, PARD3, APOA4, ST6GALNAC6, MALSU1, SYNE1, ATP6V1G2, FPR2, OCM, RBM7, IER2, STX10, ST8SIA3, UCN3, SRD5A2, TMEM94, EEF2, ODF2, RPS6KB1, TUBD1, SLC20A1, IFITM2, SCP2D1,
PRCP, FRMPD3, STS, ITPRID2, MTSS2, CBY2, CDHR4, MRPL35, MRPL9, ABRA, SPIN4, EFCAB11, TDP1, IFI27L2, UBE4B, ZNF566, ARL6IP1, DTYMK, CHMP6, ALDH1L1, FAM186B, MT4, ZNF620, ZNF619, RER1,
SLC4A2, SEC11C, TMEM278, DNAJA4, PTER, IFT54, ELF3, EFCAB7, FEZ2, HADHA, ZNF550, TBL1X, OR1N2, ZNF492, RETREG1, ASPHD2, RPS3A, ZNF808, PDE8A, ALMS1, NKG7, VAV3, TNR, SNCA, NXPH1,
ZFP69B, CCBE1, CST3, PIK3AP1, KIF3C, KRI1, FAM181B, MOAP1, LYSET, TTC39B, OR2T2, ANGPTL8, BCL9L, DMRT3, CYP2C9, KLHDC4, SMAD4, TOR2A, TRIM56, SLC39A7, RABEP1, KLHDC8A, SLC15A1, HERC3, TMED1,
SLC22A25, SH3GLB2, ZNF473, POLR2J2, POLR2J, KLF7, C3AR1, CSE1L, CAPZA3, KPTN, ADPGK, ABHD12B, ADGRD2, PLA2G2E, FERMT2, SDHD, TIMM8B, CEACAM19, RMDN2, CNKSR2, DPPA2, ZBTB8A, OR5C1, PSRC1, PLK5,
GPBP1L1, PPP5C, ENTPD3, ANKRD12, NT5C3B, ARMCX6, WHR1, TEX36, SCN4A, PALB2, DDI1, EMC10, CANX, GOLGA6L22, MGA, ZNG1F, TM7SF2, PTPRJ, SYNPO2, ARFGAP3, PGAP4, TSPAN13, CEACAM8, BCLAF3, XKR3,
TNNI3, ZC2HC1A, CYSLTR1, FREM3, PLGLB2, PHF8, WDSUB1, MYOZ3, DPY19L2, ZKSCAN2, CLVS1, PLEKHG1, MYORG, RNF111, CHRNA9, CYP4F3, GSTM4, PCDHGB5, RTEL1, STMN3, CEP78, RASL10B, PABPC1L2A, USB1, PDP2,
MMP14, DCAF10, OSBPL10, KNCN, KLHDC9, OGFR, SERPINA7, CNTNAP3, OBI1, PON3, DYRK1A, PRELID1, RAB24, AEBP2, TCF15, GDF5, RNF40, CEPT1, SAP30BP, RRAS2, RECQL5, PIK3C2G, SP2, ELP5, NAALADL2,
TAPBP, HPCA, MPHOSPH10, MCEE, PANX3, PTPN2, GPX3, AOC2, TLN1, ADM, SMTN, STAT2, HOXD1, MDFIC2, CLIC2, OSR2, SLC22A14, PDE1B, MGAT4A, MTUS1, ADCK2, ICAM2, ST6GALNAC5, CD22, SGCD,
BHMT, DECR1, UBD, DGKH, DAZ2, DAZ4, ZC3H13, GLRB, PRR19, LY6S-AS1, ASCL2, C4BPB, NYAP1, RPH3A, KLRK1, SLC6A14, MSRB2, RSPH6A, ABAT, TMEM9B, CLPP, TMBIM1, CD79A, BMPER, MEI1,
SAMD9L, WNT8A, CFAP97D2, PCDH7, KLHL40, HPX, WDR6, PPM1B, RBBP6, DISP2, GARNL3, ZBTB38, CBY3, ARHGEF5, RABL6, GJB6, FFAR3, RHOXF2, AGA-DT, CLDN19, UPK2, IFNA16, GARIN6, APOA5, DEFB128,
DNAJC4, SCN1A, ERC2, GRIFIN, SMIM11, GJA5, RAB34, SYNM, NDUFAF4, HEATR1, BUB1, ZNF138, KPLCE, H2AC19, INSL6, ZIC3, TEX22, APIP, CT47A7, CT47B1, COLQ, NME7, BLZF1, RELN, TTC36,
SCARB1, HTATIP2, CARMIL3, TNFSF10, CHPF, ISOC1, GARIN5A, ZKSCAN1, MNDA, EDDM3B, NT5C2, SCNN1A, RBBP4, ZNF614, HSD17B8, ZNF205, IDH2, UAP1L1, CMIP, KANSL1, CDC37L1, MLXIPL, NPR2, ATG4C, IQCB1,
OVGP1, ST18, SNX1, CIAO2A, PHF6, CETP, GTSF1, NECAB3, VDR, NMRAL1, IFT88, FBXO43, VPS18, OR6B1, C1QTNF2, KLK14, HAAO, RNF4, OR4K1, CEACAM6, DPP4, ATAD1, FANCG, PRORP, DDX24,
IFI27L1, OR1E2, HOXB8, TMEM242, FRRS1, PYY, NAGS, STRADB, RHBDL2, ECT2L, PRICKLE1, RBCK1, SLC6A11, ELP3, OR10W1, DAW1, SAMD13, DMWD, PSENEN, FAM227A, CDK18, NLN, UBXN1, APOM, LRRC19,
MLLT10, CORIN, UBE2E3, LGI3, TEX29, SP5, PPARA, CYYR1, LRRC18, LRP1B, GAPT, FBXW12, MAGEE2, COL4A2, SEC23IP, SLC11A1, PLAC1, SREBF2, NAALAD2, SLC36A3, NXT2, RETN, OBP2B, DZANK1, FLNA,
COX7C, NME5, ECPAS, LIG4, ABHD13, PADI2, HOXA7, TOB1, CRIPTO3, BTN3A3, UGT3A1, ZNF461, PRAMEF18, MYOZ2, PTGER3, NIPA1, TRIM49, ZNF611, LDB2, CLYBL, SDSL, MIER1, DNAI4, POC1B-GALNT4, FOXB1,
FGG, MAGEA9, SLC9A4, ZNF276, SREK1, OR2I1, POLG2, KRTAP19-1, MNAT1, SPAG4, EML3, SMIM10L2B, ADORA3, PDE2A, ABCC6, ADAT2, WSB2, TMEM72, MMP10, MOBP, MKNK2, OR1E1, VPS13D, EEF1AKMT3, PRMT2,
HNMT, MRPS26, OR51B2, TMEM268, SLC17A2, PPP1R3E, LSR, MSX1, LPAR6, TUBE1, ELOVL3, HSDL2, TNNI2, AP4S1, ZC3H12D, NCR2, TAF7, REEP6, FDFT1, ALDH1A2, TAC1, MAP3K20, AIPL1, AADACL3, GPR55,
OLFML1, CLK4, NEFM, IFNB1, SPMAP1, PRAMEF26, CEP63, IFIT3, SLC4A3, CST5, CYB5R2, NAGPA, SLC35A3, ACKR3, TSSK4, ADPRHL1, FAM47B, DALRD3, GCGR, PEPD, PCDHA12, MEF2A, SEPTIN7, ZNF507, REG4,
TUBA1B, WIZ, TMEM91, FNIP1, GUCA1C, CPHXL, SPCS3, ZNF763, ODAPH, LIN28A, RBMX, LIN9, CCDC28A, PNLIPRP2, NLRP2B, PMIS2, WDR70, TENM3, MYBPH, SDCBP2, PARVG, SNRPF, LRCOL1, BCO1, LGALS3,
CSTF2T, TERF1, MYO1G, GLRX2, GOLGA8S, ZNF260, THBS1, OPRM1, PPIC, UNC79, BTBD7, OR6B2, H2BC12L, HSD3B7, BEX3, PLXNA4, STMN1, CYP8B1, PARVA, SPATA20, XKR9, LACTB2, VMAC, PTPRF, MYO16,
ADGRF5, MCF2, POLR3E, CRIP2, HTATSF1, VASN, MCOLN2, ZNF501, ST3GAL4, SMIM10, ARHGAP44, NKPD1, EXO5, FA2H, BPY2C, ADGRE5, SLC51B, GHSR, RACGAP1, SYNDIG1, ANKRD22, BUB3, MCOLN1, SPX, RTN4RL2,
CYP2C8, DDX17, OR4C5, CCDC22, RPS10-NUDT3, PIAS1, EFEMP2, TGM7, IFT27, PSMG3, NIPSNAP3B, PEBP1, VSIG10, SSC5D, PXMP4, FDX1, BAZ2B, NR2C2AP, EPB41L4A, ZDHHC4, KYNU, FTSJ3, NAPEPLD, MAN2B1, MRTO4,
TFEC, KCTD5, ACTR1B, POPDC2, KCNN4, TNFRSF18, PDZD2, MFSD6L, CTAGE1, SERPIND1, STMN2, TNFSF18, ZNF219, MUSTN1, MRPL30, GCM2, ASAH2, TGFBR3, E2F1, MICALL1, SUCO, SERPINF1, AGAP6, PRL, ARHGAP11B,
OR4D5, PLEKHG3, PLAAT5, HPRT1, ARMC8, TACO1, WDR64, CFAP73, ABHD16A, COQ9, CIAPIN1, KLHL42, MCAT, HHLA1, APOA2, VAPB, STIM2, CENPN, ANKZF1, ATG9A, TTLL8, VTA1, TRABD2A, HMGB3, A4GNT,
TICRR, SRP14, NR5A1, MAST4, PLG, PTPN7, CIMAP1A, SUPT20HL1, PLEKHB1, FYCO1, TLCD5, PIK3C3, OR10H5, AWAT1, HDAC3, RELL2, ACE2, GNB1, SLCO1B1, MTMR1, SDR42E1, UGT1A7, OTOF, OR7E24, IGFBP2,
OR10V1, TMSB4X, CLRN1, GATC, TRIAP1, VNN1, CYGB, PCDHGB3, CEP295NL, MYO1F, GSDMB, ADSS2, ZFAND6, OR52L1, NLRP11, PHF20L1, TEX50, ERLN, ZNF563, FCRL3, PSMC1, DDX59-AS1, TCOF1, NSD1, ASF1B,
SLCO2A1, SUN5, DMBT1, TNS2, PCP4, PPP4R3C, SUCLG2, DNAH6, ANKHD1-EIF4EBP3, ANKHD1, WDR77, CAMK1G, ATXN3L, RPS29, TUBGCP4, CPLX4, TAAR8, MBD3L4, FAM193B, ZNF33A, GBP5, OR13G1, AFAP1L1, ZNF185, OR1L3,
FASTKD3, SLC39A11, SLC1A3, RCN1, MGST3, MOGAT1, AP5S1, UQCRQ, CRYBG2, DDR1, SIX6, GPR141, IRAG2, TXNDC12, ZNF431, GJD4, TRIM31, VPS26A, SPAG16, HCAR2, RALB, CMPK2, GADL1, ENPP6, CTSA,
AP3B1, PRSS23, GPR15, MSANTD1, ZNF572, OR1L8, CPLX3, AGTPBP1, SLC25A37, CAMK2B, TAAR5, ASNS, ANAPC5, HEPHL1, KCNJ4, KERA, ALDOB, CD200, SETD2, ACTRT1, PRB2, TPRX2, MMEL1, WNK3, HDAC6,
PLGRKT, PSMA7, GOLGA6L2, NEK10, KRTAP12-3, DCAF11, CARD14, SYTL1, C4B, C4A, COL20A1, LRRC73, OR2D2, LILRA1, GOLGA6L6, GOLGA6L1, ITLN1, MRPL24, RILPL2, KRTAP20-3, MAU2, SMIM22, ATP5F1E, SEPTIN12, PSMA8,
FAM131C, SLITRK2, UTP11, PPIH, ZNF768, CDH10, LRRC69, ACSL6, ZNF221, VSIG2, TMPRSS11F, PPP1R2B, DCDC2C, AQP8, UQCRFS1, PACRG, CEACAM4, AVPR2, FBXW8, RIMKLA, ARB2A, SLMAP, AURKA, CSTF1, SLC10A1,
ARMH2, DNAJC13, DPM1, BOD1L1, KCTD14, NOL11, SLC38A11, RNF34, SBNO2, SUN2, DNAL4, MAPK8IP1, TCTN2, NDRG4, PCNP, OR2K2, EIF2AK4, ARHGEF12, RAX2, MICU1, TNFAIP8, THOC5, XK, SLC49A3, PMAIP1,
YIPF3, PTCD3, VTI1A, CLVS2, HES6, DOCK5, CPSF4L, PRRG1, RPL13A, PPP1R1B, MMP1, CRELD2, LGI1, WSCD2, GABRA3, FIGN, RPL37A, H1-7, ZNF462, BCAP31, RPS10, OPN1SW, ZNF883, GRID2, NLRP12,
KIAA0825, MMAB, TP53BP1, METAP1, SIGLEC14, SIGLEC5, RAB22A, HAUS2, LRRC57, PRPS2, RSPH1, OR5I1, CYP2A13, PWWP3B, TAS2R8, ZNF862, RPF1, CLEC9A, BATF2, RNF26, IZUMO1, MED31, KATNB1, BLCAP, SSR3,
KRT73, GRIK5, DMKN, TLK1, ARL14, SNRPG, PFN2, TMEM160, VN1R5, HAMP, DDX39B, OR11G2, CDCA7L, KPNB1, IL12B, DDX56, PTGIS, ACSBG2, CPAMD8, HEBP2, PDZRN4, XRRA1, SPCS2, FBXO48, PSMF1,
PLA2G3, NPC1, PALS2, SLC34A1, GRHL1, ZNF835, GJA1, AP3S2, RPL11, ZAP70, MTARC2, BABAM2, UBE2F, OR2T5, ARMH1, GLP2R, STRC, OR2AG2, KRT12, RNGTT, DAB2, H2BC12, EAPP, OR4K5, PYGM

Link: https://ncbi.nlm.nih.gov/gene/2649
